Organism: Mus musculus
Source: Alliance of Genome Resources curated wild-type expression
Aspect: anatomical structure
Further genes annotated only to more specific terms: 799

Genes expressed here (11):
- Col6a1 (collagen, type VI, alpha 1): (TS22, immunohistochemistry) PMID:8806434
- Ifitm5 (interferon induced transmembrane protein 5): (TS22, knock-in reporter) PMID:29174564; (TS26, knock-in reporter) PMID:29174564
- Col6a3 (collagen, type VI, alpha 3): (TS22, immunohistochemistry) PMID:8806434; (TS23, RNA in situ) PMID:8806434
- Mirc6: (TS26, knock-in reporter) PMID:22570807
- Mki67 (antigen identified by monoclonal antibody Ki 67): (TS22, immunohistochemistry) PMID:29240780
- Sostdc1 (sclerostin domain containing 1): (TS27, knock-in reporter) PMID:23994639
- Zfp106 (zinc finger protein 106): (TS28, knock-in reporter) PMID:26604141
- Cbx5 (chromobox 5): (TS26, knock-in reporter) PMID:22670227
- Des (desmin): (TS22, immunohistochemistry) PMID:29240780
- Hhip (Hedgehog-interacting protein): (TS22, RNA in situ) PMID:10050855
- Col6a2 (collagen, type VI, alpha 2): (TS22, immunohistochemistry) PMID:8806434

Structure: rib cage
Identifier: EMAPA:36667
Parent terms: part of thoracic segment skeleton
Child terms with annotated genes: rib (733); sternum (171); costo-chondral joint (1)
